Organism: Homo sapiens
Source: GenCC gene-disease validity submissions

Genes (1):
- SMARCA4 (SWI/SNF related BAF chromatin remodeling complex subunit ATPase 4): moderate (autosomal recessive, Genomics England PanelApp) PMID:31190001

Disease: uterine corpus sarcoma
Identifier: MONDO:0005210
